Organism: Homo sapiens
Source: Rat Genome Database disease ontology annotations
Evidence codes: IAGP association of genotype and phenotype

Genes annotated directly (1):
- TWIST1 (twist family bHLH transcription factor 1): IAGP from ClinVar; IAGP from OMIM; IAGP from ClinVar PMID:10749989; 3 more

Disease: Sweeney-Cox syndrome
A syndrome that is characterized by striking facial dysostosis, including hypertelorism, deficiencies of the eyelids and facial bones, cleft palate/velopharyngeal insufficiency, and low-set cupped ears and has material basis in heterozygous mutation in the TWIST1 gene on chromosome 7p21.
Identifier: DOID:0080538
Synonyms: SWCOS
Parent terms: is a autosomal dominant disease; is a syndrome; is a Craniofacial Abnormalities
